MSTO1 (Homo sapiens): relations recorded in curated interaction databases

MSTO1 interacts with ARHGAP25 (IntAct/BioGRID) [PMID 26186194, 28514442, 33961781]; C3orf18 (BioGRID) [PMID 33961781]; CACNG2 (IntAct/BioGRID) [PMID 28514442]; CASP9 (IntAct/BioGRID) [PMID 21988832]; CCNF (BioGRID) [PMID 36114006]; CCNJL (IntAct/BioGRID) [PMID 26186194, 28514442, 33961781]; CCT2 (BioGRID) [PMID 33961781]; CCT3 (BioGRID) [PMID 35271311]; CCT4 (BioGRID) [PMID 35271311]; CCT6A (BioGRID) [PMID 35271311]; CCT8 (BioGRID) [PMID 35271311]; CFAP184 (BioGRID) [PMID 33961781]; CFTR (IntAct) [PMID 36012204]; COMTD1 (IntAct/BioGRID) [PMID 26186194, 28514442, 33961781]; DEF8 (IntAct/BioGRID) [PMID 28514442, 33961781]; DNA2 (IntAct/BioGRID) [PMID 28514442, 33961781]; DNAJA2 (BioGRID) [PMID 33961781]; EFNB1 (BioGRID) [PMID 33961781]; EGLN3 (BioGRID) [PMID 26972000]; ENG (IntAct/BioGRID) [PMID 31540324]; EP300 (BioGRID) [PMID 21988832]; F9 (IntAct/BioGRID) [PMID 28514442, 33961781]; FBXO32 (BioGRID) [PMID 33462405]; GPR17 (BioGRID) [PMID 33961781]; HDDC3 (IntAct/BioGRID) [PMID 32296183].
MSTO1 interacts with HSF1 (BioGRID) [PMID 36339263]; IMMP1L (IntAct/BioGRID) [PMID 31617661]; IMMP2L (IntAct/BioGRID) [PMID 31617661]; LAMP2 (IntAct/BioGRID) [PMID 28514442, 33961781]; LIPH (IntAct/BioGRID) [PMID 26186194, 28514442, 33961781]; LPCAT1 (IntAct/BioGRID) [PMID 26186194, 28514442, 33961781]; LRRK2 (IntAct) [PMID 31046837]; NIN (BioGRID) [PMID 28718761]; NPTN (BioGRID) [PMID 33961781]; NR1H3 (IntAct/BioGRID) [PMID 21988832]; NTRK1 (BioGRID) [PMID 25921289]; NUP210P1 (BioGRID) [PMID 33961781]; OGT (BioGRID) [PMID 32994395]; OLFM2 (IntAct/BioGRID) [PMID 28514442, 33961781]; P2RY10 (BioGRID) [PMID 33961781]; PARP1 (BioGRID) [PMID 35013556]; PDCL3 (BioGRID) [PMID 33961781]; PHB1 (BioGRID) [PMID 27025967]; PLEKHA4 (BioGRID) [PMID 31091453]; RAB11FIP1 (BioGRID) [PMID 35831314]; RBBP7 (BioGRID) [PMID 37689310]; RBCK1 (IntAct/BioGRID) [PMID 30561431]; RBIS (BioGRID) [PMID 35831314]; RUNX1 (IntAct) [PMID 35914814]; SEMA4C (BioGRID) [PMID 33961781].
MSTO1 interacts with SKIC3 (BioGRID) [PMID 35831314]; TGM1 (BioGRID) [PMID 33961781]; TIPARP (BioGRID) [PMID 35439318]; TRIM28 (BioGRID) [PMID 29955894]; TRIM67 (BioGRID) [PMID 36215168]; UBE2DNL (IntAct) [PMID 19549727]; UBE3A (BioGRID) [PMID 32545848].